Set: dsif complex
Species: Homo sapiens
Database: Harmonizome dataset GO Cellular Component Annotations 2015
Description: A heterodimeric protein complex formed of Spt4 and Spt5 proteins which is expressed in eukaryotes from yeast to man. DSIF is an inhibitory elongation factor that promotes RNA polymerase II transcriptional pausing, but can also stimulate transcriptional elongation under certain conditions, and may play a role in RNA processing via its physical association with mRNA capping enzymes. (Gene Ontology, GO_0032044)
Link: http://amigo.geneontology.org/amigo/term/GO:0032044
Set type: cellular component

Genes (2):
SUPT4H1, SUPT5H
